# Plasmacytoid Dendritic CL0000784

Organism: Homo sapiens
Source: Enrichr library Azimuth Cell Types 2021
Set type: marker genes of a cell type
Resource: https://azimuth.hubmapconsortium.org/

Genes (11):
IL3RA, GZMB, PLD4, SEC61B, PPP1R14B, IRF7, PTPRE, TYROBP, NPC2, IRF4, SMPD3
